# inhibitors of sodium potassium ATPase hypersensitive

Organism: Caenorhabditis elegans
Source: WormBase phenotype annotations

Animals respond to inhibitors of sodium potassium ATPase at a lower concentration or a shorter exposure compared to control animals.

Genes whose perturbation gives this phenotype (1):
- eat-6 (Sodium/potassium-transporting ATPase subunit alpha): (allele) WB:WBVar00000015

Identifier: WBPhenotype:0000332
Parent terms: is a drug hypersensitive
